Organism: Homo sapiens
Source: miEAA, miRPathDB Reactome mature

microRNAs (1):
hsa-miR-125b-5p

microRNA set: Biosynthesis of E-series 18(R)-resolvins
